# MP_ABNORMAL_MATURE_NK_CELL_MORPHOLOGY

Organism: Mus musculus
Source: MSigDB 2026.2.Mm, Mammalian Phenotype Ontology

any structural anomaly of NK cells expressing the maturation marker CD11b

Members (22):
Arpc1b, Spink6, Kctd9, Tmprss6, Cog6, Arhgef1, Il18bp, H2-Q10, Gab3, Prkab1, Bach2, Rwdd1, Gmds, Gm36723, Dph6, Cluh, Sik3, Spink14, Cstb, Tent5a, Pclaf, Zscan10

Exact source: MP:0013700
